Calponin/transgelin family
Homo sapiens, HGNC gene groups

Calponin and transgelin are homologous cytoskeleton proteins that regulate actin-activated myosin motor functions in smooth muscle contraction and non-muscle cell motility during adhesion, migration, proliferation, phagocytosis, wound healing, inflammatory response and fibrotic tissue remodeling. Calponin and transgelin have each evolved into three homologous isoforms in vertebrates. References: PMID:37363722.

Identifier: HGNC group 3744
Child terms with annotated genes: Calponin family (CNN) (3); Transgelin family (TAGLN) (3)

Calponin family (CNN) (3):
- CNN1 (calponin 1)
- CNN2 (calponin 2)
- CNN3 (calponin 3)

Transgelin family (TAGLN) (3):
TAGLN3, TAGLN2, TAGLN
